Organism: Bos taurus
Source: Gene Ontology annotations
Aspect: biological process
Evidence codes: ISS sequence or structural similarity

Genes annotated directly (1):
- STIM1 (stromal interaction molecule 1): involved in, ISS

GO term: activation of store-operated calcium channel activity
A process that initiates the activity of an inactive store-operated calcium channel.
Identifier: GO:0032237
Parent terms: is a positive regulation of store-operated calcium channel activity
